Compound: PD182973
Species: Homo sapiens
Database: Probes & Drugs

Targets (13):
- CA1 (carbonic anhydrase 1): biochemical pActivity 5.17
- CA12 (carbonic anhydrase 12): biochemical pActivity 5.1
- CA13 (carbonic anhydrase 13): biochemical pActivity 5.16
- CA14 (carbonic anhydrase 14): biochemical pActivity 5.07
- CA15: biochemical pActivity 5.11
- CA2 (carbonic anhydrase 2): biochemical pActivity 5.04
- CA4 (carbonic anhydrase 4): biochemical pActivity 5.07
- CA5A (carbonic anhydrase 5A): biochemical pActivity 5.77
- CA5B (carbonic anhydrase 5B): biochemical pActivity 5.09
- CA6 (carbonic anhydrase 6): biochemical pActivity 4.26
- CA7 (carbonic anhydrase 7): biochemical pActivity 7.5
- CA9 (carbonic anhydrase 9): biochemical pActivity 7.32
- MAOB (monoamine oxidase B): biochemical pActivity 7.72
